# AZD-7325

Organism: Homo sapiens
Source: Probes & Drugs

Targets (7):
- GABRA1 (gamma-aminobutyric acid type A receptor subunit alpha1): biochemical pActivity 9.3
- MTNR1A (melatonin receptor 1A): antagonist; biochemical pActivity 6.9
- GABRA3 (gamma-aminobutyric acid type A receptor subunit alpha3): positive allosteric modulator, allosteric modulator; biochemical pActivity 8.89
- GABRA5 (gamma-aminobutyric acid type A receptor subunit alpha5): biochemical pActivity 6.64
- GABRB3 (gamma-aminobutyric acid type A receptor subunit beta3): cellular pActivity 9.51
- GABRG2 (gamma-aminobutyric acid type A receptor subunit gamma2): cellular pActivity 9.51
- GABRA2 (gamma-aminobutyric acid type A receptor subunit alpha2): positive allosteric modulator, allosteric modulator; biochemical pActivity 9.52; drug target
